Structure: adult central brain intrinsic neuron
Species: Drosophila melanogaster
Database: Alliance of Genome Resources curated wild-type expression
Description: Neuron with its synapses restricted to the central brain.
Identifier: FBbt:00059245
Parent terms: is a adult interneuron
Child terms with annotated genes: adult antennal lobe local neuron (18); adult Kenyon cell (32); adult subesophageal zone intrinsic neuron (2); intrinsic neuron of the central complex (1)

Genes expressed here (1):
- robo1 (roundabout 1): (adult stage, in situ reporter) PMID:35348658

Further genes annotated to more specific terms (49):
IP3K2, Ntan1, elav, dbr, kra, Lcch3, ChAT, Bx, SLC22A, dnc, VGlut, Src64B, 5-HT1A, bun, Tk, Hel89B, CG2162, Sxl, ple, Tab2, brp, sca, upd1, scb, Fas2,
Eaat2, Rgk1, lncRNA:let7C, Octbeta1R, Mef2, Gad1, Ih, me31B, fru, smid, D, ey, DAT, mir-let7, neur, DAAM, aus, mGluR, dome, nan, tap, Clk, Oamb, sick
